GO term: core mediator complex
Species: Aspergillus nidulans FGSC A4
Database: Gene Ontology annotations
Description: A protein complex that interacts with the carboxy-terminal domain of the largest subunit of RNA polymerase II and plays an active role in transducing the signal from a transcription factor to the transcriptional machinery. The core mediator complex has a stimulatory effect on basal transcription, and contains most of the same subdomains as the larger form of mediator complex -- a head domain comprising proteins known in Saccharomyces as Srb2, -4, and -5, Med6, -8, and -11, and Rox3 proteins; a middle domain comprising Med1, -4, and -7, Nut1 and -2, Cse2, Rgr1, Soh1, and Srb7 proteins; and a tail consisting of Gal11p, Med2p, Pgd1p, and Sin4p -- but lacks the regulatory subcomplex comprising Ssn2, -3, and -8, and Srb8 proteins. Metazoan core mediator complexes have similar modular structures and include homologs of yeast Srb and Med proteins.
Identifier: GO:0070847
Synonyms: C mediator complex; S mediator complex
Parent terms: is a RNA polymerase II transcription regulator complex
Aspect: cellular component
Evidence codes: IBA biological aspect of ancestor

Genes annotated directly: part of, IBA (9):
srb4, rgr1, ANIA_05375, med8, nut1, soh1, med6, med7, srb5
